Organism: Homo sapiens
Source: Human Phenotype Ontology gene annotations

Genes with this phenotype in their diseases (1):
- ROBO3 (roundabout guidance receptor 3): gaze palsy, familial horizontal, with progressive scoliosis 1 (OMIM:607313)

Phenotype: Progressive ophthalmoplegia
Identifier: HP:0007650
Parent terms: is a Ophthalmoplegia
